Transcription factor: SP1 (Sp1 transcription factor)
Species: Homo sapiens
Database: ChEA3 tissue library, ovary
Content: genes co-expressed with the factor in samples of this tissue

Co-expressed genes (300):
SYT14P1, TRBV5-2, RP11-457K10.2, PTMAP6, MTND1P29, RP11-420H19.2, TRBVA, RP11-795H16.2, RP11-351I21.7, FAM90A22, CTD-2593A12.4, ST13P20, RPL22P11, HMGB3P27, SDCBPP1, RP3-437C15.1, KLHL38, LA16C-60G3.8, SETP9, NMNAT1P5, OR5AP2, CTD-2013N17.1, LTV1P1, RP11-2H8.4, ACMSD,
RP11-687F6.4, RP11-894J14.5, AC006116.22, RP11-271C24.3, RP11-185N2.1, RDH8, RP11-334E6.2, NAT8, SMIM8, HSP90AB7P, ZRSR2P1, RPL19P18, HSPE1P10, RP11-266K4.1, RPS6P2, HSPD1P9, MTND5P28, RP11-535M15.2, NANOGP1, ZNF736, AC005251.3, RNF5P1, CTD-2012J19.1, AC006427.2, FMO8P,
ARHGAP42P4, AC005822.1, ALG1L6P, PAXIP1, RP11-357G3.2, AMER3, DNAJC17, RPL5P14, CPQ, DPPA2P4, SNX25P1, FRG2C, BANF2, SIN3A, RP11-346M5.1, STMN4, CTAGE9, ELOA3BP, HLA-T, PPP1R3C, AC073264.10, BRAFP1, GFAP, AC004945.1, GOLGA2P3Y,
PCDHGB6, DRC3, CRMP1, OR2A2, PDLIM1P4, EDA, FAM184A, LEP, PHKA1P1, NMD3P1, TYRO3P, SLC24A2, UBE2Q2P10, RP11-46A10.6, CHRND, RP11-211A18.2, RP5-1121H13.1, RPL23AP81, NLRP8, RP11-196I18.3, NPM1P6, NPHP1, LRRN4CL, P2RY8, CBLB,
BTLA, RP11-668G10.2, FAM86EP, RP11-694O4.1, FRG2, POGLUT2P1, RSPO1, KLB, ENPP7P10, ZNF121, RBM44, ZNF559-ZNF177, SEPHS1P1, WI2-89927D4.1, RP11-434D12.1, EVC2, ANGPTL1, MTX2, AC006014.7, CCDC160, FGF10, FAM90A14, SPATA6L, SLFN12L, NUP85,
NDUFB5P1, TMEM132D, ZNF480, FAM90A5, ZBED5, FAM90A18, FAM90A19, FAM90A3, FAM90A16, FAM90A8, HIF3A, MAGEL2, FAM90A9, RNPC3, RP11-291L19.1, RP11-989E6.11, FAM90A4P, CTA-313A17.3, ITGB3BP, AP004289.1, TPH2, CASR, RP11-690C23.5, NKAP, RP11-23J18.1,
GOLPH3L, CCDC54, GLP1R, AS3MT, ITPRIPL2, GGTLC3, TARS3, RP11-404P21.8, FAM90A13, PTPRZ1, PSPC1P1, LAMTOR3P2, ZNF630, ACR, QRICH2, GS1-124K5.2, EEF2K, ZNF785, PRELID2, SRGAP3, AKTIP, ZNF611, REDIC1, AC016691.2, ZYG11B,
RASSF9, PPBP, RNF217, ZNF776, SLC68A2P, IFT56, FAUP1, RP5-1198O20.5, FAM53A, LL0XNC01-131B10.2, KCNJ11, PABPC1P11, ZNF718, CABLES1, MTCO1P22, MYL6BP1, ZNF609, RETREG3, TPRXL, IL12RB2, PVRIG, RP3-525L6.2, MTND1P9, RPL7P54, RP11-829H16.2,
DENND6B, BCAP31P1, SLC16A14P1, AC012512.1, UBE2Q2P16, BICRAL, SLC8A2, RPSAP36, TMEM170A, PTGDR2, MAPK6P4, NFIC, FAM124B, CNTN4, RP11-812I20.2, RNPS1P1, SLITRK1, USP17L14P, DTX3L, USP17L21, TBC1D8, SYNGAP1, KANSL1, EXOC1, UVSSA,
SLFN5, RP11-216N14.7, RNF38, AFF1, KCNIP2, INPP4A, ZNF608, SUMO1P4, SERBP1P6, CDC42EP4, SPMIP8, RP11-805L22.2, MTND5P32, GUSBP5, RP4-675G8.3, CTD-2623N2.3, ING5, LILRA5, OR5M6P, ATM, RPL23AP87, TFCP2, ADAM32, EHD3, SYT9,
AXIN2, TTC28, CAPN13, CTD-2575K13.6, SH2D6, HLA-DRB6, DUSP11, RPS21P4, LRRC19, GAN, GTF2IRD1P1, SLC28A2, MPV17L, SUDS3, ERBB3, P2RX4, KRT19P2, SLC2A3P4, TESMIN, ATF7IP, RP11-290H9.2, RP11-927P21.7, VCPIP1, ATP5F1AP7, CH17-39B16.5,
RPL21P1, SAMD9, CYLC2, BICRA, STAG3L4, CTB-134H23.3, IRF2BP2, PER3, SFT2D2, LMTK2, BOD1L1, RP11-305M3.2, ZXDA, ATP1B4, ZNF142, CD86, RP4-635A23.4, NOXO1, AK3P5, KLHL14, ZNF181, TRRAP, DCAF10, ZNF37BP, EPHB6
